# HCC827

Organism: Homo sapiens
Source: Harmonizome dataset Klijn et al., Nat. Biotechnol., 2015 Cell Line Gene Expression Profiles
Set type: cell line
Association: gene-cell line associations by differential expression of gene across cell lines
Measurement: gene expression by RNA-seq

High expression (498):
SEC61G, PIP4K2C, TBK1, MRPS28, UBE2W, ELOC, RPL7, TBC1D30, CSPP1, ATP6V1C1, TMEM70, GNS, PHKG1, COPS5, MRPS17, OS9, LANCL2, VOPP1, CDK4, ZFAND1, EGFR, CHCHD2, TIMM8A, USP25, AZIN1,
NTAQ1, TSPAN31, CCDC148, CYB5D1, KIAA0753, STAU2, CCT6A, JCAD, PDCL3P4, SUMF2, MRM3, LOC100134091, EFR3A, LPCAT1, SRR, BCL10, ARFGEF1, APOL1, UBR5, LPP, ELOVL6, LOC100506411, TPI1, PARS2, RPL36A-HNRNPH2,
KCTD14, PCED1B, TSR1, DNAAF10, SGSM2, ANKRD13C, ZNF702P, TMEM69, CHURC1, PGK1, EIF4A1, EIF4H, HNRNPH2, RPL36A, FER1L4, HEATR3, EMC6, RBM41, PSPH, MED11, NAPSA, AMMECR1, HPRT1, LIAT1, DHX33,
PALS1, TSC22D2, DRG2, BAZ1A, FRG1BP, BRCC3, KLF10, C14orf119, BLOC1S4, APOL2, SCO1, NDUFAF2, ACSL4, DNAJC7, UPF3B, TXNDC17, LOC646626, SERBP1, HDAC8, RDH11, PLD2, DKC1, MRPL37, TMEM102, ZNF232,
LOC257396, BTG3, C10orf95, NSDHL, CYRIB, ANKFY1, TRAPPC1, PIGL, NPEPPS, SENP3-EIF4A1, NEK6, PGM1, LAS1L, ZNF876P, CPM, SLC60A1, DEPDC1, ELF4, GNG5, BRWD3, NRDC, DUS2, G2E3, MAP2K4, MYBBP1A,
ARLN, SHPK, CLTRN, RTL8A, MAP7D3, SLIRP, IDS, TMEM256, ZNF578, MKNK1, MTAP, RBMX2, CDC20, MRPS2, EPN2, BZW1, ZNF713, RLIM, ERBIN, ERO1A, ZNHIT6, POLR1E, GNPNAT1, ZNF165, NIP7,
NIPSNAP2, DERA, CXADR, TRPV1, HIF1A, C8orf44, TSPAN6, WFDC3, TMED5, EBNA1BP2, HIF1A-AS2, ANKRD31, PYGL, LDLR, GEMIN4, RRS1, AGAP2-AS1, HECTD3, ZZZ3, PRODH, PKN2, ACMSD, KTI12, VCPIP1, GLRX5,
NUP37, NUP35, AP1G2, WDHD1, MAP4K5, BTBD7, TTC4, ENO1, ABCB7, CASP6, RPL26, RAB2A, MMD, GLOD4, ELAC2, WDR43, CCDC124, ALPK3, DSTNP2, AFAP1-AS1, LOC100129361, MMACHC, IGDCC4, MAP3K9, FNIP2,
CLDN12, C1orf52, MROH7-TTC4, GALNT7, ALOXE3, DNAH5, MMP24, RASAL2, COA7, PHF23, USP43, EIF2S1, NAA10, CTNS, DDIT4, APRT, ODF2L, NSUN4, SNX12, MCTS1, PGM2, TNFRSF25, CLIP4, METTL16, CDH3,
GAPDH, LIAS, WRAP53, NFKBIZ, EIF5A, TMEM11, JAK1, F3, NRIP1, PSMB6, ZP3, VTI1B, RPL13P5, NEXN, DNAH2, STXBP2, NOB1, DPH1, TRUB2, PELP1, LINC00467, ACACA, DYNC1LI2, IDH3G, DCAF4,
ACLY, TRMT61B, DEPDC1B, ZBTB10, FLII, ASPH, CD2AP, FAM20A, MKNK1-AS1, OVCA2, ZNF286A, LOC654342, PRR11, NOP14-AS1, GFOD2, ALKBH8, BCYRN1, ARRDC3, FCF1, MLLT3, LEPROT, VPS35, SNORA67, CCNB1, SNORD87,
TPD52, RALB, USP10, EGLN3, MB21D2, SNHG6, KRT7, YBX1, DNTTIP2, BCL2L15, KIF2C, HMOX2, PITPNM3, NUBPL, CFAP251, ELOVL7, MIR1181, EIF5B, TRAPPC2L, UTP4, C12orf43, SH2D3A, PIN4, ORC1, CFB,
HOOK1, FGD6, EFCAB14, GLMN, ERCC6L, LOC100129104, MIER1, ABCA12, NKRF, ZBTB33, HMGB3, MRPL4, GPRASP3, MTMR1, ZNF280C, SMIM15, FBXL8, CATSPERZ, TADA2A, DOCK6, MYBL1, STYXL1, WDR59, CINP, C1GALT1C1,
FUBP1, KARS1, FAM50A, TOX4, RASGRF2, FAM199X, CAB39, SPAG4, PNP, UTP14A, TENT4B, IFT57, METAP1, TNFRSF6B, ECHDC2, UPRT, RALGPS2, EIF3G, ZNF141, CERT1, SLC25A5-AS1, ARHGEF26, ZFAND5, MRPL51, ZNF718,
GATB, ATF7IP, WDR36, TMEM187, CAV2, C1RL, STIL, MED31, CDC25C, ALKBH1, ANKZF1, LRRC8B, GPN1, MPRIP, JPX, CPT2, VAMP5, ROR1, RABEP1, SYNJ2BP, SNORA69, TMEM126B, BABAM1, PSMB3, RBMS2,
DNAAF19, SGMS2, MAPKAPK3, CGN, ARK2N, CLCF1, CCN1, PBDC1, KCTD11, LRATD2, RLF, TMEM182, KLHDC4, DICER1, MGLL, FLJ23867, NOP14, MAST2, AK4, COX10, PPAN, ZNF19, TRNP1, P2RX5-TAX1BP3, SHMT1,
OTUB2, INTS8, RPE, TDP1, CHMP2B, FABP5, CDC37, OSBPL9, AURKB, NEXN-AS1, SLC25A39, GRPEL1, AKAP10, EPS8, DENR, CFLAR, STEEP1, AATF, FOXJ3, DYNC2H1, MCMDC2, TMEM53, NOL3, PRICKLE3, TTLL4,
BATF3, LY6K, ARHGAP12, TASP1, CHTF8, CCDC125, TYW3, CSTF2, HMGCR, ELOF1, IL20RB, FAM3C, RPEL1, SMPDL3B, RPL5, ESRP2, YWHAE, GOT2, ZNF680, FOCAD, BNIP3, GBP3, CHD7, ZFAT, SNX16,
TIMM22, TLCD3A, PTAFR, NOA1, VPS9D1-AS1, NDC1, MET, DAPK1, NAA25, NOXRED1, NOL10, ACADVL, CD47, CASK, FTO-IT1, CCNQ, BMAL2, SNORA66, EMC9, DSG2, PPAN-P2RY11, PSMD5, CENPI, UBE2E3, ZNF449,
DDX54, CSF1R, MTM1, EMD, MUC4, CDK10, TRNAU1AP, DLGAP5, WWC1, TTC19, DDX28, KDM4D, AP4S1, PEX3, GTF3C2, OCLN, KATNB1, PRORP, CFAP96, SMYD4, KIAA0586, LRRIQ3, COPS3

Low expression (586):
ZKSCAN3, APIP, FAM87B, PRPF18, WHAMMP3, FBH1, BID, POMZP3, PSPN, SAMHD1, PIBF1, MAFG-AS1, ZNF575, ANKRD16, MADD, SLIT1, KLF12, PSD, TFEB, CD72, AXIN2, SYF2, SEC61A2, GNE, LOC100133091,
SEPTIN4, MAN1C1, NDUFA6-DT, TACR2, SELENOS, ABHD15, VPS28, HSPB6, CUTA, IRF2BP1, LOC100130027, LARP4B, FGD5, TXLNA, FAM78A, ZNF34, APOM, MINDY3, LDB3, LOC100130856, AGPAT3, SPPL2A, DGAT1, TRAM2-AS1, SLC4A1,
CSGALNACT2, ZNF517, LTK, MIR635, WNT2B, ABHD16A, HS6ST1, GK, TM2D3, RARB, FCER1G, CPT1A, TLE5, BCL2, FES, PHF13, PREX1, IMMP1L, PRSS27, CNPY3, DNAJC9-AS1, PSTPIP2, ZDHHC6, ACTA1, CCDC7,
DYRK1A, EMILIN1, DNAJC24, LOC645405, SKOR1, DNAH10, CFAP58, MEIG1, CASS4, ROBO1, GSK3A, DERL1, PARD3B, USF2, VILL, RNF139, PIGP, PRICKLE4, KIN, ZBTB21, CHSY1, TTC17, PHF20L1, SLC30A3, FBRS,
TOB1, SLC1A4, MTSS1, LRFN3, SELENOP, C12orf57, E2F2, TTC33, ROCK1P1, GAS6-AS1, KBTBD4, SPCS2P4, CAMK2B, TBC1D10B, TSG101, PHYH, LEMD2, RHBDL3, KCNH3, MAFG, GDI2, PPP3CB, MEIS3, NSMCE2, PEX12,
FBXW8, INKA2, SPTBN5, ANKRD54, LOC100506870, DHRS13, PCBP1-AS1, RETREG1, TRAPPC9, PRAF2, PPP5C, KCNQ1, ATP6V1G2, C20orf204, RAPSN, DCLRE1C, USPL1, PRR14, ZNF641, EPM2A, WHAMM, SMIM11, NOTCH4, SIM2, SPHK2,
ASPHD2, NR4A3, SATL1, ASPSCR1, ZNF703, SMG9, LIN37, TLE4, LOC389765, VWA5B2, CRY2, CMBL, TP53I13, TPRN, C1orf21, ZNF428, ITPKA, ETV2, CACNB4, ZNF764, FEM1B, RNF19A, WFIKKN1, PDE4B, UNC5B,
MCUR1, TCF19, LRRC37B, LOC100132272, KIRREL2, TAF3, KASH5, G6PC3, WNT5B, YJU2B, HCLS1, AUTS2, ENY2, CCPG1, S100PBP, MFAP3L, LOC400099, SLC30A4, ITGA9, ALDH8A1, N4BP3, ZNF213, CSK, ZNF16, EMILIN2,
IKZF4, FAM131B, ERO1B, MAZ, GP6, ACP2, TTLL1, CIDECP1, CHN1, KCTD20, GIT1, SLC1A5, APOOL, POLR2K, NATD1, SLC45A4, MYADML2, RHOT1, TNRC6C, PARP6, ZMYND11, PNPLA2, ATP6V1B1, SYNC, ZCWPW2,
FBXW4, NFKBIL1, TRAF6, EHHADH-AS1, RXRB, CBX4, HIRIP3, PITHD1, TMEM117, MAP2K5, CA9, LOC100506136, ABCC11, GCAT, MESP1, PPM1M, SMIM29, CUL9, ZFTRAF1, SLC4A11, CCDC152, GPR137, KLF13, PROZ, ARV1,
RANBP9, SLC19A1, TLN2, EFL1, STOML1, MTDH, SLC7A8, C1QL3, AKR7A2, OPRL1, MAP1LC3A, KCNAB2, WIPI1, ITGAL, CNIH2, GTPBP1, MLLT11, BORCS7-ASMT, COLGALT2, CLDND2, SDF4, INTS15, DMWD, QRICH2, SELENOK,
PRDM11, PYCARD, ERVK13-1, SPTBN4, AP3S2, LOC100506679, GNAS, LRRC27, LHB, COL16A1, JOSD1, TIGD3, PLCG2, PAOX, LINC00294, LDLRAD4, NRM, RAB42, RMND5B, JAKMIP3, AGBL2, TIGD5, QPRT, BPNT2, ACOT7,
POLG, PXYLP1, MAU2, C6orf62, ZMYM6, LOC399491, NUDT5, LRP3, TSGA13, ERICH6, PTPN9, VMO1, GABBR1, ARPIN-AP3S2, ANKRD13B, IDE, LINC00926, MUC6, SSR1, IDI2, PYCARD-AS1, AIFM2, ZNF629, BORCS8, TMEM143,
SRRM5, UBIAD1, PALD1, ZNF225, MAGI2, LY6G5C, RPS27L, NDST2, ZSCAN16-AS1, METTL9, GTPBP4, EIF1B, DHPS, ZKSCAN2, WEE1, COPG2, PIGU, SEC24C, PRO0611, BORCS7, UAP1L1, CLPTM1, STMN1, CASTOR1, CRTC3,
AGO4, CCDC81, MAP1A, RILPL2, COG7, ASPRV1, GMFG, HSPA1L, RNF144A, IGSF8, AKIRIN1, RAB11FIP3, PARP16, RSRP1, SERHL, RNF19B, PLCXD1, LOC730098, MMRN2, ZBTB47, PDIA3P1, AGPAT1, SAP30L, MPC1, LYL1,
ADAMTS7, FRAT1, MARF1, LRRC37A2, KIAA1614, MYBPC3, GORASP1, APOBR, ADGRG4, TDRD3, APH1B, LOC100506257, UXT-AS1, ABCD1, NODAL, UBE4B, CDKN2D, SLC5A2, BAK1, KCNE2, ZNF7, CABLES2, RNF103, DAPK2, RBM17,
LRRC73, LOC93622, GNB1, UBXN2B, SESN1, ICE2, DHRS12, KCNC4, CERS4, LENG1, PCBP4, IGFLR1, ING1, FBXO2, CPSF4L, AAAS, SF3A1, CACNB3, PNLDC1, C8orf82, TRIM27, ADCK2, DNAAF4-CCPG1, TCF12, WHR1,
ZNF79, RBBP4, TMEM115, CARD8, CATSPERQ, MOB2, SMIM19, ZNF235, SMO, ZNF280D, LIN7B, SCG2, MTMR10, RER1, DVL3, LOC283038, DHTKD1, CAMK2N2, SCARA3, SLC48A1, LIN7C, CELSR2, SOCS5, GSTM4, LSM14A,
ARFGAP2, HSD17B14, GPR62, NSMCE3, SEPHS1, NCKAP1L, PIP4P2, HLCS, VPS13B, NDUFS5, C16orf95, ZFR, NPL, SCAP, TMEM62, FAM222A, MGC16142, WDR13, CHD5, MCTS2, BBS4, NKD1, ZNF747, RGS11, SERPINE3,
SNORA71E, TAF2, PEDS1, FBXO3, TMEM168, YIPF3, SHOC2, SIRT2, PDZD7, SLC25A34, HARBI1, PKLR, CCDC117, INAFM1, KLHL42, TCF7L1, SMARCB1, BCOR, SLC9A8, PGPEP1, ZNF792, MINAR1, AKIP1, WDR37, MIR2277,
HCST, UXT, NPIPA3, CTIF, SUV39H2, ZNF689, NENF, ARHGEF11, SSPOP, MIR4667, TCEANC, MACROH2A2, SCNN1D, PLCH2, TUBA8, ATP5F1C, ZBTB8A, TLDC2, GLI4, FNDC5, FZD7, TMEM229B, ASH2L, ZHX1-C8orf76, PXMP2,
MAD2L2, RASL10B, MYOM1, LOC100507546, UBL7, KDELR1, ZNF771, MAP3K12, IQUB, STAG1, TCP11L1, SIX5, ANKRD46, THRA, PPM1L, DNPH1, LOC283922, SIRT1, GPR153, HSD11B1L, PSMC3, AHI1, B3GLCT, CDC123, ZNF623,
LOC390937, ZBTB12, ATP2A3, USP6NL, TSPAN18, NEMP1, NPIPA5, LOC81691, KLF2, EIF4ENIF1, RAD54B, KCNH2, GHDC, DMPK, ZNF408, GUSB, VPS13D, LIMK2, FLT3LG, ZSCAN26, ENTPD1, NLRC3, ZNF81, FZD1, MIR4743,
MIA-RAB4B, ZNF436, IDH2, METTL4, SLC35A5, ZNF181, PDE3B, ZNF646, LOC100507316, DUOX1, EML2-AS1
